rosette-forming glioneuronal tumor
Homo sapiens, Rat Genome Database disease ontology annotations

A central nervous system benign neoplasm that is characterized by the presence of neurocytes forming pseudorosettes and astrocytes which contain Rosenthal fibers.

Identifier: DOID:0081284
Synonyms: RGNT; rosette-forming glioneuronal tumour
Parent terms: is a central nervous system benign neoplasm
Evidence codes: IAGP association of genotype and phenotype

Genes annotated directly (5):
- PIK3R1 (phosphoinositide-3-kinase regulatory subunit 1): IAGP from ClinVar PMID:27993330
- RNF216 (ring finger protein 216): IAGP from ClinVar PMID:26822237
- PIK3CA (phosphatidylinositol-4,5-bisphosphate 3-kinase catalytic subunit alpha): IAGP from ClinVar PMID:15016963; IAGP from ClinVar PMID:15647370; IAGP from ClinVar PMID:17376864; 1 more
- NF1 (neurofibromin 1): IAGP from ClinVar PMID:21520333; IAGP from ClinVar PMID:24789688
- FGFR1 (fibroblast growth factor receptor 1): IAGP from ClinVar PMID:14602678; IAGP from ClinVar PMID:27993330
